# HOXB9 (homeobox B9)

Organism: Homo sapiens
Source: ChEA3 tissue library, heart
Content: genes co-expressed with the factor in samples of this tissue

Co-expressed genes (300):
PAX2, HOXD10, PKHD1, SLC12A1, SLC5A8, CCDC198, ELF5, PCDH15, CLDN8, CDH7, HOXD9, KCNJ16, PTPRO, TFCP2L1, FAT2, HOXD4, LRRIQ1, DACH2, FUT9, SLC34A1, KCNJ1, RPL35AP31, TSBP1, CASR, RXFP2,
BMP3, SLC13A1, FBXL21P, SIM1, SLC17A1, KCNJ15, ARMC3, CLDN16, RP11-577N1.2, NKAIN3, RPL21P109, CFAP43, AXDND1, TMEM72, ATP6V0A4, DCHS2, VAV3, NOTCH2, HAO2, SPAG17, RP13-644M16.5, HOXD3, PIK3C2G, CHRNA7, BTNL2,
CDH16, OLFM3, CLEC18B, DNAH7, FMN1, ROBO2, HNF4G, PAX8, DPP6, SEMA3D, LHFPL3, HOXA5, POU3F3, RP11-261B23.2, CUBN, ADAMTS16, AC005588.2, GPC5, ADGRG2, POU3F4, USP17L2, AC009336.19, FAT1, ATRNL1, DACH1,
FREM1, TINAG, UGT8, DNAH6, OCA2, FAT3, HOXC4, WT1, SULT1C3, MST1L, CLEC18A, HNRNPH1, KIAA1210, HOXA2, RP5-862P8.2, RPL17P19, ZNF663P, NDST3, SCIN, NEBL, AC004945.1, BHMT, GRM7, REN, ZNF492,
USP17L11, TXNP6, HOXD8, DCC, MECOM, IFNK, PTPRQ, CCDC14, TSGA10, NUP58P1, FRMD1, LRRC19, RP11-86K22.1, SYTL2, ELAVL4, NRG3, TMEM169, AP000866.1, SACK1A, HOXB6, TAS2R3, PDZRN4, CA10, UNC5C, DDX17,
TMPO, OPCML, GEMIN8P3, HOXD11, RTKN2, NTRK2, BMPR1B, HOXC11, DNAH5, NPHS1, PRDX3P3, HOOK1, HEPHL1, DNAH14, ADAMTS20, RFX3, EYA1, ZNF300, PRSS37, MEST, NEXMIF, TDRD5, TCP11X2, FAM133CP, ZNF99,
DNAH12, TIA1, MTMR7, NXF2B, PROM2, HOXC5, HOXB3, KIF12, CENPF, GPC3, TCP11X1, TMPRSS4, HMGA2, FRAS1, SHANK2, SLC3A1, SETBP1, LRATD1, DYNC2H1, LRFN5, KLHDC7A, PCDH18, SPEF2, ADGRV1, HNRNPA1P2,
SFPQ, A1CF, USP17L7, PEG3, HMGB1, MATR3, SLC26A7, EMX2, RP11-173G21.1, LRRC4C, MAGI2, ANKDD1B, AC026348.1, TOP2A, RP11-183E9.2, CBLN4, HOXC9, HGD, TMPRSS2, UGT3A1, RP11-744O11.2, COBLL1, TTC29, ZNF594, MNS1,
WASF1P1, TNC, HNRNPR, ZNF726, RPL21P32, TAS2R4, NBPF10, NRIP1, DEFB1, TRPM3, ETNK1, N4BP2, ZNF84, GFRA1, LRP6, AKIRIN1P1, CNKSR3, CHRM3, AC109631.1, MTRNR2L11, CPSF6, AGXT2, HOXA9, IPCEF1, XPO1,
HYDIN, ITGB3BP, FAT4, PTBP3, RP11-203P23.2, PHACTR2P1, MBNL3, EMX1, HOXA10, AC006355.3, MIB1, PRLR, SYNE2, ZNF736, HYDIN2, USP17L22, SOSTDC1, RASSF10, RP11-351I21.7, IMPDH1P11, ZNF648, ANKRD36, ZNF334, FZD3, ZNF43,
XRCC5, PRKDC, OTUD3, UTRN, CCSER1, CTNNB1, NOXRED1, KCNG3, RP11-195E2.1, RP11-144O23.8, CRYBG1, CLCN5, NOTCH2NLA, CENPE, AKAP12, SMAD2, LHX1, MEIS1, CSMD3, SLC38A4, MDGA2, C6orf118, HINT2P1, DCAF12L1, ZNF311,
MDH1B, CNTN5, TCF12, ZNF37BP, HOXB8, CBX5, ASPM, EML4, ZNF354C, SLC15A1, NNAT, DHX9, EDAR, MBD5, DICER1, USP17L24, USP17L25, USP17L26, ABCA4, SH3YL1, NUCKS1, GRIK1, XRCC2, NR2F1, SPICE1
